Tm7sf2
Mus musculus, miEAA, NPInter precursor

microRNAs (3):
mmu-mir-224, mmu-mir-150, mmu-mir-122
